Organism: Homo sapiens
Source: Probes & Drugs

Targets (5):
- CYP2D6 (cytochrome P450 family 2 subfamily D member 6 (gene/pseudogene)): biochemical pActivity 5.64
- KCNH2 (potassium voltage-gated channel subfamily H member 2): biochemical pActivity 5.09
- SLC6A2 (solute carrier family 6 member 2): cellular pActivity 7.29
- SLC6A3 (solute carrier family 6 member 3): cellular pActivity 5.58
- SLC6A4 (solute carrier family 6 member 4): cellular pActivity 7.62

Compound: PD089374
